Organism: Homo sapiens
Source: MSigDB 2026.2.Hs, GO biological process

Members (78):
- GATA4 (GATA binding protein 4)
- MIR208A (microRNA 208a)
- ACTN2 (actinin alpha 2)
- ISL1 (ISL LIM homeobox 1)
- ALPK2 (alpha kinase 2)
- FOXP1 (forkhead box P1)
- RGS2 (regulator of G protein signaling 2)
- MIR19B1 (microRNA 19b-1)
- FHL2 (four and a half LIM domains 2)
- PLEC (plectin)
- BMPR1A (bone morphogenetic protein receptor type 1A)
- MYH11 (myosin heavy chain 11)
- MIR199A1 (microRNA 199a-1)
- PPARA (peroxisome proliferator activated receptor alpha)
- PROX1 (prospero homeobox 1)
- NKX2-5 (NK2 homeobox 5)
- PAK1 (p21 (RAC1) activated kinase 1)
- ASB2 (ankyrin repeat and SOCS box containing 2)
- INHBA (inhibin subunit beta A)
- MYH6 (myosin heavy chain 6)
- SMAD4 (SMAD family member 4)
- MIR19A (microRNA 19a)
- MYL2 (myosin light chain 2)
- PDCD4 (programmed cell death 4)
- SHOX2 (SHOX homeobox 2)
- MEIS1 (Meis homeobox 1)
- TBX18 (T-box transcription factor 18)
- NOTCH1 (notch receptor 1)
- ALPK3 (alpha kinase 3)
- SORBS2 (sorbin and SH3 domain containing 2)
- CTDP1 (CTD phosphatase 1)
- PRICKLE1 (prickle planar cell polarity protein 1)
- LRRC10 (leucine rich repeat containing 10)
- NKX2-6 (NK2 homeobox 6)
- MAML1 (mastermind like transcriptional coactivator 1)
- TBX5 (T-box transcription factor 5)
- TTN (titin)
- RGS4 (regulator of G protein signaling 4)
- CCNB1 (cyclin B1)
- IGF1 (insulin like growth factor 1)
- TBX3 (T-box transcription factor 3)
- G6PD (glucose-6-phosphate dehydrogenase)
- SPRY1 (sprouty RTK signaling antagonist 1)
- EDN1 (endothelin 1)
- OBSL1 (obscurin like cytoskeletal adaptor 1)
- HEY2 (hes related family bHLH transcription factor with YRPW motif 2)
- FHOD3 (formin homology 2 domain containing 3)
- CSRP3 (cysteine and glycine rich protein 3)
- MIR199B (microRNA 199b)
- MIR195 (microRNA 195)
- SLC8A1 (solute carrier family 8 member A1)
- PDGFRA (platelet derived growth factor receptor alpha)
- MIR23A (microRNA 23a)
- BMP4 (bone morphogenetic protein 4)
- YY1 (YY1 transcription factor)
- CXADR (CXADR cell adhesion molecule)
- ADPRHL1 (ADP-ribosylhydrolase like 1)
- NRAP (nebulin related anchoring protein)
- TCAP (titin-cap)
- TGFBR3 (transforming growth factor beta receptor 3)
- AKAP6 (A-kinase anchoring protein 6)
- MYLK3 (myosin light chain kinase 3)
- PDLIM5 (PDZ and LIM domain 5)
- NEB (nebulin)
- ACTC1 (actin alpha cardiac muscle 1)
- MIR21 (microRNA 21)
- TOMM70 (translocase of outer mitochondrial membrane 70)
- NPPA (natriuretic peptide A)
- GSK3A (glycogen synthase kinase 3 alpha)
- JAG1 (jagged canonical Notch ligand 1)
- MIR24-1 (microRNA 24-1)
- VEGFA (vascular endothelial growth factor A)
- PDGFRB (platelet derived growth factor receptor beta)
- MTOR (mechanistic target of rapamycin kinase)
- CAV3 (caveolin 3)
- CDK1 (cyclin dependent kinase 1)
- NEBL (nebulette)
- BMP10 (bone morphogenetic protein 10)

Set: GOBP_CARDIAC_CELL_DEVELOPMENT
cardiac cell development
Exact source: GO:0055006
